(4-Methoxybenzyl)-quinazolin-4-ylamine
Homo sapiens, Probes & Drugs

Targets (4):
- EGFR (epidermal growth factor receptor): cellular pActivity 5.0
- PDLIM7 (PDZ and LIM domain 7): cellular pActivity 4.19
- POLB (DNA polymerase beta): biochemical pActivity 4.05
- RORC (RAR related orphan receptor C): biochemical pActivity 5.35
